ghrelin receptor binding
Gallus gallus, Gene Ontology annotations

Binding to a ghrelin receptor.

Identifier: GO:0031768
Synonyms: type 1 growth hormone secretagogue GH-releasing peptide receptor binding
Parent terms: is a G protein-coupled receptor binding
Aspect: molecular function
Evidence codes: IBA biological aspect of ancestor

Genes annotated directly (1):
- GHRL (ghrelin/obestatin prepropeptide): enables, IBA
